# CKLF

Organism: Homo sapiens
Source: miEAA, NPInter mature

microRNAs (12):
- hsa-miR-429
- hsa-miR-892c-3p
- hsa-miR-147b-3p
- hsa-miR-199a-5p
- hsa-miR-219a-5p
- hsa-miR-200c-3p
- hsa-miR-582-3p
- hsa-miR-452-3p
- hsa-miR-200b-5p
- hsa-miR-199b-5p
- hsa-miR-4676-3p
- hsa-miR-369-3p
